Organism: Homo sapiens
Source: Harmonizome dataset DGIdb Drug Targets 2026
Set type: drug
Association: protein-drug associations by data aggregation and curation
Measurement: association by data aggregation

Genes (18):
- IDE (insulin degrading enzyme)
- SIRT5 (sirtuin 5)
- GPR119 (G protein-coupled receptor 119)
- TARDBP (TAR DNA binding protein)
- DRD3 (dopamine receptor D3)
- ALOX15 (arachidonate 15-lipoxygenase)
- MTOR (mechanistic target of rapamycin kinase)
- DRD1 (dopamine receptor D1)
- PLK1 (polo like kinase 1)
- ATXN2 (ataxin 2)
- KDM4E (lysine demethylase 4E)
- IDH1 (isocitrate dehydrogenase (NADP(+)) 1)
- CYP2C9 (cytochrome P450 family 2 subfamily C member 9)
- KDM4A (lysine demethylase 4A)
- MAPT (microtubule associated protein tau)
- TP53 (tumor protein p53)
- CYP2C19 (cytochrome P450 family 2 subfamily C member 19)
- CYP3A4 (cytochrome P450 family 3 subfamily A member 4)

Gene set: N-OLEOYLDOPAMINE
Link: https://dgidb.org/results?searchType=drug&searchTerms=N-OLEOYLDOPAMINE
